Organism: Homo sapiens
Source: Enrichr library Reactome 2022
Set type: genes taking part in a curated pathway
Resource: https://reactome.org/download-data

Genes (16):
BAX, GRB2, HRAS, IRS1, NELFB, NRAS, NTF3, NTRK3, PIK3CA, PIK3R1, PLCG1, PTPRS, PTPRU, SHC1, SOS1, SRC

Gene set: Signaling By NTRK3 (TRKC) R-HSA-9034015
